Organism: Danio rerio
Source: Gene Ontology annotations
Aspect: biological process
Evidence codes: IBA biological aspect of ancestor; IMP mutant phenotype; ISS sequence or structural similarity

Genes annotated directly (3):
- nsmfb (NMDA receptor synaptonuclear signaling and neuronal migration factor b): involved in, IMP PMID:19097186; IBA
- shtn1 (shootin 1): involved in, ISS; IBA
- gata3 (GATA binding protein 3): involved in, IMP (occurs in telencephalon) PMID:23168169

GO term: positive regulation of neuron migration
Any process that activates or increases the frequency, rate or extent of neuron migration.
Identifier: GO:2001224
Synonyms: positive regulation of neuron chemotaxis; positive regulation of neuronal migration
Parent terms: is a positive regulation of cell migration; is a regulation of neuron migration
Regulates: positively regulates neuron migration
